# protein N-acetylglucosaminyltransferase activity

Organism: Mus musculus
Source: Gene Ontology annotations
Aspect: molecular function
Evidence codes: ISO sequence orthology

Catalysis of the reaction: UDP-N-acetyl-D-glucosamine + protein = UDP + 4-N-(N-acetyl-D-glucosaminyl)-protein.

Genes annotated directly (1):
- B3gnt8 (UDP-GlcNAc:betaGal beta-1,3-N-acetylglucosaminyltransferase 8): enables, ISO

Identifier: GO:0016262
Synonyms: protein N-GlcNAc transferase activity; UDP-N-acetyl-D-glucosamine:protein beta-N-acetyl-D-glucosaminyl-transferase activity; UDP-N-acetylglucosamine-peptide N-acetylglucosaminyltransferase activity; uridine diphospho-N-acetylglucosamine:polypeptide beta-N-acetylglucosaminyltransferase activity; uridine diphosphoacetylglucosamine-protein acetylglucosaminyltransferase activity
Parent terms: is a acetylglucosaminyltransferase activity; is a catalytic activity, acting on a protein
